Disease: Pustulosis of Palms and Soles
Species: Homo sapiens
Database: DisGeNET, curated associations
UMLS: C0030246
Class: Disease or Syndrome

Associated genes (57):
- IL36RN (interleukin 36 receptor antagonist): score 0.54; CTD, ORPHANET; 1 papers
- AP1S3 (adaptor related protein complex 1 subunit sigma 3): score 0.50; CTD, ORPHANET; 1 papers
- TNF (tumor necrosis factor): score 0.35; CTD; 2 papers
- APOE (apolipoprotein E): score 0.31; CTD; 1 papers
- CRP (C-reactive protein): score 0.31; CTD; 1 papers
- HLA-C (major histocompatibility complex, class I, C): score 0.31; CTD; 2 papers
- IL6 (interleukin 6): score 0.31; CTD; 1 papers
- IL23A (interleukin 23 subunit alpha): score 0.31; CTD; 2 papers
- CARD14 (caspase recruitment domain family member 14): score 0.31; CTD; 2 papers
- CAT (catalase): score 0.30; CTD; 1 papers
- RUNX3 (RUNX family transcription factor 3): score 0.30; CTD; 1 papers
- CP (ceruloplasmin): score 0.30; CTD; 1 papers
- CSF2 (colony stimulating factor 2): score 0.30; CTD; 1 papers
- GJB2 (gap junction protein beta 2): score 0.30; CTD; 2 papers
- IL1B (interleukin 1 beta): score 0.30; CTD; 1 papers
- IL4 (interleukin 4): score 0.30; CTD; 1 papers
- IL12B (interleukin 12B): score 0.30; CTD; 3 papers
- IL13 (interleukin 13): score 0.30; CTD; 2 papers
- MKI67 (marker of proliferation Ki-67): score 0.30; CTD; 1 papers
- NFKBIA (NFKB inhibitor alpha): score 0.30; CTD; 1 papers
- NOS2 (nitric oxide synthase 2): score 0.30; CTD; 1 papers
- PCNA (proliferating cell nuclear antigen): score 0.30; CTD; 1 papers
- SERPINB8 (serpin family B member 8): score 0.30; CTD; 1 papers
- PPARG (peroxisome proliferator activated receptor gamma): score 0.30; CTD; 1 papers
- REL (REL proto-oncogene, NF-kB subunit): score 0.30; CTD; 1 papers
- REN (renin): score 0.30; CTD; 1 papers
- S100A7 (S100 calcium binding protein A7): score 0.30; CTD; 1 papers
- SOD2 (superoxide dismutase 2): score 0.30; CTD; 1 papers
- STAT3 (signal transducer and activator of transcription 3): score 0.30; CTD; 1 papers
- TGFA (transforming growth factor alpha): score 0.30; CTD; 1 papers
- TNFAIP3 (TNF alpha induced protein 3): score 0.30; CTD; 2 papers
- TP53 (tumor protein p53): score 0.30; CTD; 1 papers
- TYK2 (tyrosine kinase 2): score 0.30; CTD; 1 papers
- VEGFA (vascular endothelial growth factor A): score 0.30; CTD; 1 papers
- VNN2 (vanin 2): score 0.30; CTD; 1 papers
- VNN1 (vanin 1): score 0.30; CTD; 1 papers
- PTTG1 (PTTG1 regulator of sister chromatid separation, securin): score 0.30; CTD; 1 papers
- TNIP1 (TNFAIP3 interacting protein 1): score 0.30; CTD; 2 papers
- CARM1 (coactivator associated arginine methyltransferase 1): score 0.30; CTD; 1 papers
- TRAF3IP2 (TRAF3 interacting protein 2): score 0.30; CTD; 3 papers
- RIGI (RNA sensor RIG-I): score 0.30; CTD; 1 papers
- CYP2S1 (cytochrome P450 family 2 subfamily S member 1): score 0.30; CTD; 1 papers
- ERAP1 (endoplasmic reticulum aminopeptidase 1): score 0.30; CTD; 4 papers
- FBXL19 (F-box and leucine rich repeat protein 19): score 0.30; CTD; 1 papers
- VNN3P (vanin 3, pseudogene): score 0.30; CTD; 1 papers
- RNF114 (ring finger protein 114): score 0.30; CTD; 1 papers
- IFIH1 (interferon induced with helicase C domain 1): score 0.30; CTD; 1 papers
- CSMD1 (CUB and Sushi multiple domains 1): score 0.30; CTD; 1 papers
- LCE3D (late cornified envelope 3D): score 0.30; CTD; 2 papers
- ZC3H12C (zinc finger CCCH-type containing 12C): score 0.30; CTD; 1 papers
- TAGAP (T cell activation RhoGTPase activating protein): score 0.30; CTD; 1 papers
- ZNF816 (zinc finger protein 816): score 0.30; CTD; 2 papers
- IL23R (interleukin 23 receptor): score 0.30; CTD; 3 papers
- IFNLR1 (interferon lambda receptor 1): score 0.30; CTD; 1 papers
- HCAR2 (hydroxycarboxylic acid receptor 2): score 0.30; CTD; 1 papers
- LCE3B (late cornified envelope 3B): score 0.30; CTD; 1 papers
- LCE3C (late cornified envelope 3C): score 0.30; CTD; 1 papers
